# belly blaze

Organism: Mus musculus
Source: Mouse Genome Informatics, Mammalian Phenotype annotations of single-gene genotypes

the appearance of a stripe or zigzag of white fur on the ventrum

Genes whose perturbation gives this phenotype (2):
- Kit (Kit proto-oncogene receptor tyrosine kinase): Kit<W-a>/Kit<+>
- Bstk: Bstk/Bstk<+>

Identifier: MP:0004034
Parent terms: is a abnormal coat/hair pigmentation
